Organism: Homo sapiens
Source: Alliance of Genome Resources disease annotations
Evidence codes: IAGP association of genotype and phenotype

Associated genes (1):
- SCN9A (sodium voltage-gated channel alpha subunit 9): implicated, IAGP PMID:16216943; IAGP PMID:14985375; IAGP

Disease: erythromelalgia
A neuropathy that is characterized by intense, burning pain of affected extremities, severe redness and increased skin temperature.
Identifier: DOID:9240
Synonyms: erythermalgia; erythromelalgias
Parent terms: is a peripheral vascular disease; is a neuropathy
